# BL2777 (NF2)

Organism: Homo sapiens
Source: Harmonizome dataset NURSA Protein Complexes
Set type: protein complex
Association: protein-protein complex associations by identification of protein in complex recovered using IP-MS
Measurement: protein complex by immuno-precipitation followed by mass spectrometry

Genes (269):
ABCF1, ACACA, ACLY, ACTB, ACTC1, ACTL6A, ALYREF, ANLN, AP3S1, ARHGDIA, ARHGEF2, ARID2, ARID4B, ARL4A, C4B, CBL, CCT2, CCT3, CCT4, CCT5, CCT7, CCT8, CDK7, CFDP1, CHD8,
CLTC, CLTCL1, CNOT12, CSNK2A1, CSTA, DCD, DDB1, DDX17, DDX19A, DDX23, DDX3X, DDX3Y, DDX46, DDX5, DDX50, DDX52, DHX15, DHX16, DHX9, DIDO1, DMAP1, DNAH5, DNM2, DOCK6, DOCK7,
DSG1, DSP, DYNC1H1, EEF1A2, EEF1G, EFTUD2, EIF2S1, EIF3B, EIF4A3, EIF4B, EIF4H, EIF5, EIF5B, ENO1, EPRS1, EXOSC10, EXOSC6, EXOSC9, FIP1L1, FLNA, FNBP4, FREM3, FUS, G3BP1, GAPDH,
GARS1, GCN1, GPI, GTF2I, GTF3C4, GTSE1, H1-3, H2AC8, H2BC10, HCFC1, HDAC1, HLTF, HMCES, HNRNPA1, HNRNPA2B1, HNRNPD, HNRNPH1, HNRNPH2, HNRNPH3, HNRNPK, HNRNPU, HOGA1, HRNR, HSP90AA1, HSP90AB1,
HSP90B1, HSPA1B, HSPA1L, HSPA5, HSPA6, HSPA8, HSPB1, HSPD1, IQGAP1, KARS1, KIF11, KIF2A, KIF2C, KIF5C, KIFC1, KPNA1, LARS1, LDHB, LMNA, LRCH1, LRCH3, MADD, MAGED2, MAP2K1, MAP6,
MAPK8IP3, MATR3, MDC1, MED1, MED23, MKI67, MORC2, MSH6, MTA2, MTREX, MVP, NACA, NDEL1, NDRG1, NF2, NOLC1, NONO, NPM1, NUCLEOLIN, NUDC, NUDT21, NUMA1, P4HA1, PABPC1, PARP1,
PBRM1, PCBP1, PCBP2, PCF11, PDCD10, PDS5A, PFKP, PHF8, PHGDH, PKM, PLOD3, PNN, POLD1, PRPF19, PRPF4, PRPF6, PRPF8, PSPC1, PTBP1, PTPRS, PUF60, PUM1, PYGM, RACGAP1, RAD21,
RBM25, RBM39, RBMXL1, RFC2, RFC4, RIF1, RIGI, RPA1, RPL10, RPL10A, RPL27, RPL5, RPL6, RPL7A, RPL8, RPLP1, RPLP2, RPRD2, RPS2, RPS27A, RPS8, RRBP1, RTRAF, RUVBL1, RUVBL2,
S100A9, SCAF4, SCN3A, SEPTIN2, SEPTIN7, SEPTIN9, SET, SF3A1, SF3B1, SF3B3, SFPQ, SLTM, SMARCA4, SMARCA5, SMARCC2, SMC1A, SMC2, SMC3, SMCHD1, SNRNP200, SNRPB2, SNRPN, SP1, SPTAN1, SRRT,
SRSF7, SSRP1, STAG1, STAG2, STRC, SUPT16H, SYMPK, SYNCRIP, TAF10, TAF15, TARDBP, TBL1XR1, TBL1Y, TBL3, TCOF1, TERF2, TFG, TLR4, TOP2A, TOP2B, TPI1, TPR, TPX2, TRIM21, TRIM25,
TRIM28, TRIM33, TRIP13, TUBA1B, TUBA3E, TUBB, TUBB4B, U2AF2, UBA1, UBAP2L, USP39, VARS1, VIM, WAPL, WDR36, XRCC5, XRCC6, YBX1, ZFC3H1
